GOCC_SNO_S_RNA_CONTAINING_RIBONUCLEOPROTEIN_COMPLEX
Homo sapiens, MSigDB 2026.2.Hs, GO cellular component

sno(s)RNA-containing ribonucleoprotein complex

Exact source: GO:0005732

Members (26):
- SNU13 (small nuclear ribonucleoprotein 13)
- RPP25L (ribonuclease P/MRP subunit p25 like)
- MPHOSPH10 (M-phase phosphoprotein 10)
- NOP10 (NOP10 ribonucleoprotein)
- NOP56 (NOP56 ribonucleoprotein)
- FBL (fibrillarin rRNA 2'-O-methyltransferase)
- POP5 (POP5 ribonuclease P/MRP subunit)
- NHP2 (NHP2 ribonucleoprotein)
- RPP38 (ribonuclease P/MRP subunit p38)
- RPP40 (ribonuclease P/MRP subunit p40)
- GAR1 (GAR1 ribonucleoprotein)
- POP4 (POP4 ribonuclease P/MRP subunit)
- RRP9 (ribosomal RNA processing 9, U3 small nucleolar RNA binding protein)
- FBLL1 (fibrillarin like rRNA 2'-O-methyltransferase 1)
- RMP24 (ribonuclease MRP subunit p24)
- NOP58 (NOP58 ribonucleoprotein)
- RPP14 (ribonuclease P/MRP subunit p14)
- LSM6 (LSM6 homolog, U6 small nuclear RNA and mRNA degradation associated)
- NAF1 (nuclear assembly factor 1 ribonucleoprotein)
- SNRNP40 (small nuclear ribonucleoprotein U5 subunit 40)
- RPP30 (ribonuclease P/MRP subunit p30)
- POP1 (POP1 ribonuclease P/MRP subunit)
- RPP25 (ribonuclease P/MRP subunit p25)
- POP7 (POP7 ribonuclease P/MRP subunit)
- DKC1 (dyskerin pseudouridine synthase 1)
- RMP64 (ribonuclease MRP subunit p64)
